# Thymocytes, Thymus

Organism: Homo sapiens
Source: ScType database
Tissue: Thymus

Expressed markers (15):
- BEST3 (bestrophin 3)
- CD40LG (CD40 ligand)
- CDK6-AS1 (CDK6 antisense RNA 1)
- FBXO41 (F-box protein 41)
- HKDC1 (hexokinase domain containing 1)
- KLRC4-KLRK1 (KLRC4-KLRK1 readthrough)
- LIN28B (lin-28 RNA binding posttranscriptional regulator B)
- LTA (lymphotoxin alpha)
- PLK4 (polo like kinase 4)
- RP11-104L21.3
- RP11-305P22.9
- RP11-739G5.1
- SKA3 (spindle and kinetochore associated complex subunit 3)
- TMSB15B (thymosin beta 15B)
- UBASH3A (ubiquitin associated and SH3 domain containing A)
